PMC9481549-41598 2022 19958 MOESM4 ESM.xlsx-11 DE embryo-DE Embryo Day 13 Up
Homo sapiens, Enrichr library Rummagene signatures

Study: PMC9481549
Set type: gene sets mined from supplementary tables of open-access papers
Resource: https://rummagene.com/

Labelled up (790):
ABCA3 ABCB1 ABCB10 ABCC2 ABCC6 ABHD6 ABLIM1 ABR ACADVL ACAP3 ACOT13 ACOT4 ACOX2 ACP6 ACP7 ACSL5 ACTR1B ACTR3 ADAM22 ADCY6 ADGRB2 ADGRG6 ADPGK AGFG2 AGL
AIDA AIG1 AKTIP ALAS1 ALDOB ALG11 ALPK3 ALS2CL ANKIB1 ANKRD2 ANKRD52 ANKS1A ANXA1 AP1M1 AP2A2 APOA1 APOB APOM AQP5 ARAP2 ARHGAP10 ARHGAP24 ARHGAP27 ARHGAP32 ARHGEF26
ARHGEF28 ARHGEF3 ARHGEF9 ARID5B ARL15 ARMH3 ARMH4 ARNT ARSA ASAP1 ASNS ATG13 ATG9B ATL1 ATL3 ATOSB ATP1B1 ATP7B ATP8A1 ATRNL1 B4GALT1 B4GALT4 BAIAP2L1 BAZ2B BBOX1
BBS7 BCAS1 BCAS3 BCL2L2 BCO1 BFAR BICDL2 BLNK BLTP2 BORCS7 BPI BSDC1 BTG1 CA13 CA5B CA7 CADPS2 CALCOCO1 CAMKK1 CANT1 CAPG CAST CASTOR2 CASTOR3P CBX4
CCDC6 CCDC71L CCDC74A CCDC74B CCDC91 CCL27 CCL28 CCNG2 CCNI CCNYL1 CCNYL2 CCNYL3 CD160 CD164 CD36 CD3E CD4 CD47 CD55 CD74 CDC42BPA CDCP1 CDH16 CDK14 CDK19
CDKN1A CDKN2C CDS2 CEBPB CELSR1 CELSR2 CEMIP CEP170B CERS3 CFAP44 CFAP54 CFTR CHD3 CHMP1B CHMP4C CHRNA5 CHRNB1 CHST1 CHST8 CLCN1 CLCN3 CLDN3 CLN8 CLSTN2 CLU
CLXN CMAS CNDP2 CNOT12 CNPPD1 CNTRL COG3 COL12A1 COL1A1 COL4A1 COL4A2 COL9A2 CP CPEB2 CPT1A CPT2 CRAMP1 CRLF1 CROT CRPPA CRYBG3 CSAD CST3 CST6 CTDSPL
CTF1 CTTNBP2 CTTNBP2NL CUL9 CWH43 CYP11A1 CYP17A1 CYP26A1 DACH2 DAG1 DAP DAZAP2 DCAF7 DDR1 DDX60 DECR2 DEF8 DENND2C DFFA DGKH DHTKD1 DIAPH2 DIP2A DKK1 DNAH12
DNAH2 DNAH7 DNAH9 DNAJB4 DNAJC1 DNASE1L3 DOCK5 DOCK9 DRP2 DSC1 DSC2 DSG1 DSG3 DSP DTHD1 DTX3L DUSP1 DUSP14 DUSP16 DYNLT3 DYRK1B ECH1 ECHDC1 ECI2 EEIG2
EFNB2 EGFR EHHADH ELL2 EMB ENDOD1 ENPP2 ENTREP1 EP400 EPB41L4A EPHB3 ERC1 ERGIC3 ERICH5 ESYT3 ETFA EVPL EXOC4 EXTL1 FADS3 FAM107A FAM135A FAM168A FAM234B FAM3C
FAR1 FAT2 FBP1 FBXL20 FBXO25 FBXW2 FCHO2 FES FGA FGB FGF13 FGFR2 FGG FHDC1 FHIP1A FIGN FILIP1L FLCN FMN1 FMO1 FMO2 FNBP1L FOS FOSL2 FRMD8
FRMD8P1 FRY FRZB FTH1 FUCA2 FURIN FZD10 FZD3 GAB3 GALNT17 GALNT5 GARNL3 GATM GCGR GDPD2 GDPD3 GFRA3 GGT6 GLA GLDN GLRX GM2A GNAS GOLGA2 GOLIM4
GORASP1 GPAM GPC5 GPR107 GPX4 GREB1L GRHL1 GSN GSTM3 GXYLT2 HACD3 HCFC2 HERC2 HEXD HGSNAT HIBADH HIPK2 HK2 HM13 HMOX1 HP1BP3 HR HSD17B4 HSD3B1 HSD3B2
HSPA4L HYDIN IDUA IFI27 IFI27L1 IFI27L2 IFRD1 IGF1R IGFBP7 IKBKB IL10RB IL17F IL6ST IMPA2 INAFM2 INPP4A INPP4B INPPL1 INVS IRX2 IRX3 IRX4 ISYNA1 ITGA1 ITGA2
ITGB4 ITM2B ITPR1 ITPR3 ITPRID2 JMJD1C JUN JUND KALRN KCNJ3 KCNV1 KIAA0040 KIDINS220 KIF13B KIF1B KLHL13 KLHL14 KLHL32 KREMEN1 KRT18 KRT19 KRT4 KRT8 LACC1 LAMA5
LAMC2 LAPTM4A LCAT LCP1 LDOC1 LENG8 LEPROT LGALS8 LGR5 LIMCH1 LITAF LMO1 LOXL2 LPAR2 LPGAT1 LRIG1 LRP4 LRRFIP1 LTBP1 LURAP1L LXN MAB21L3 MAL2 MAN2A2 MAN2B1
MAP3K13 MAPK13 MARVELD2 MAST2 MATCAP2 MB21D2 MBNL2 MBTD1 MCCC2 MCFD2 ME2 MECOM MED12 MED12L MED25 MEF2D MEIS1 MET MFGE8 MGAT5 MGLL MICAL3 MKRN1 MKRN4P MME
MMP15 MOCS1 MORC2 MORC4 MPPE1 MPST MRAS MRC2 MROH1 MTF1 MTMR3 MTURN MUC16 MUC4 MXD1 MXRA7 MYBPC3 MYH14 MYH15 MYLK MYO1C MYO1E MYO5B NAALADL2 NAPB
NARF NAV3 NBEA NCAM1 NCAM2 NCKAP5L NDRG4 NECTIN4 NEDD4L NEU2 NFATC3 NHSL2 NHSL3 NIPAL1 NIPAL2 NKX3-1 NMB NMI NOTCH1 NOTCH2 NPEPPS NPL NPR1 NPTX1 NR3C1
NR5A2 NREP NRG1 NT5C2 NUDT16L1 NUMA1 NXNL2 NXPH4 OGDHL OLFML2A OPHN1 OSBP2 OSBPL7 OSR2 OSTF1 OVGP1 OXR1 OXTR P2RX4 P2RY1 PABIR2 PALS1 PAPSS2 PARD6G PARP2
PARP8 PCCB PCSK1 PDE8A PDGFC PDXDC1 PDXDC2P PDZK1IP1 PDZRN3 PFKFB2 PGAP3 PHLDB1 PI4KA PIGG PIKFYVE PISD PKIB PLA1A PLA2G12B PLA2G7 PLA2R1 PLAG1 PLCB1 PLD3 PLD5
PLEKHA6 PLEKHG1 PLEKHH1 PLET1 PLOD1 PLOD2 PLPPR2 PLS1 PLS3 PLXDC2 PLXNB1 PLXNB2 PNPO POFUT4 PPL PPP1R13L PPP1R3D PPP3CA PRDM4 PRKCE PRKCZ PROSER2 PRPSAP1 PRR15 PRR35
PRSS8 PSPH PSTPIP2 PTGFR PTGR3 PTH1R PTK2B PTPN21 PTPRC PTPRZ1 PTS PWWP2B RAB6B RABGAP1L RAI1 RALGAPA2 RANBP17 RASGEF1B RASSF8 RB1 RBL2 RBM43 RCBTB2 RECQL5 RELCH
RFX3 RGL3 RGS12 RGS16 RGS3 RHBDF1 RHBDL3 RHOBTB1 RHPN2 RHPN2P1 RNF11 RNF128 RNF145 RNF180 RNF24 RPRM RPS6KA5 RTN1 RXFP1 RXRA S100A16 S100A6 SACK1B SAMD4A SAMD4B
SAMTOR SBF2 SCAMP1 SCCPDH SCGB1A1 SCLT1 SCP2 SCUBE1 SDCBP SEC24B SEMA3E SEMA4F SERINC2 SERPINB6 SERPINE1 SERPINH1 SERTAD2 SESN3 SETDB2 SFXN3 SFXN5 SH3BGRL3 SH3BP4 SH3GLB2 SH3RF2
SH3TC2 SHISA2 SIK3 SIPA1L1 SIRT5 SIX1 SLC12A4 SLC14A1 SLC15A2 SLC16A1 SLC16A3 SLC18B1 SLC1A4 SLC20A2 SLC25A17 SLC25A21 SLC25A27 SLC29A1 SLC30A2 SLC30A4 SLC35C1 SLC38A6 SLC39A2 SLC39A8 SLC39A9
SLC43A2 SLC44A3 SLC44A4 SLC46A1 SLCO2A1 SLCO2B1 SLITRK6 SMARCA2 SMIM10L1 SNTB1 SNX19 SNX25 SNX4 SOAT2 SOD3 SORBS2 SORT1 SOWAHC SPARC SPATA13 SPECC1 SPOPL SPTBN2 SPTLC3 SSH3
ST6GAL1 ST6GAL2 STAP2 STAR STAT6 STC1 STK17B STK3 STK36 STN1 STRADB SULT1E1 SULT4A1 SUMF2 SWT1 SYBU SYCP2 SYNPO2L TACC2 TANC2 TBC1D12 TBC1D8 TCAF1 TCN2 TDRD7
TDRD9 TEAD3 TET2 TFAP2A TFDP2 TGM1 TIMP4 TLCD4 TLR3 TMBIM1 TMCC1 TMEM117 TMEM139 TMEM167B TMEM171 TMEM175 TMEM245 TMEM25 TMEM45B TMEM63A TMEM63B TMEM63C TMPRSS2 TMX4 TNC
TNFAIP1 TNFAIP8 TOB1 TOX TP53I13 TP63 TPP1 TRAK1 TRAPPC13 TRERF1 TRIM2 TRIM36 TRIM38 TRIM66 TRPV3 TSC22D1 TSC22D3 TSPYL4 TST TTC27 TTC28 TTC39A TTC7B TTC9 TTLL6
TTPAL TUSC3 UBE2B UBE2J1 UBL3 UBTD1 UCP2 UNC119B UNC13B UNC93A USP28 USP40 VAC14 VAMP2 VASN VEGFA VGLL3 VTCN1 VWA8 WBP1L WDPCP WDR37 WDR59 WNT4 WSB1
XKRX XYLB YPEL1 ZBTB17 ZBTB4 ZBTB7B ZDHHC15 ZFHX3 ZHX1 ZNF362 ZNF609 ZNF641 ZNF697 ZNRF2 ZSWIM8
